Organism: Homo sapiens
Source: PTMsigDB
Category: kinase substrate sites from in vitro kinase-to-phosphosite screens

Substrates and sites (80):
- AIP (AHR interacting HSP90 co-chaperone): S43
- AKAP12 (A-kinase anchoring protein 12): S493
- APEH (acylaminoacyl-peptide hydrolase): S187
- CALU (calumenin): S277
- CAPZA2 (capping actin protein of muscle Z-line subunit alpha 2): S9
- CCDC25 (coiled-coil domain containing 25): S136
- CLIC1 (CLIC family member 1): T155
- CLNS1A (chloride nucleotide-sensitive channel 1A): S102
- CPS1 (carbamoyl-phosphate synthase 1): T1022
- CTNNA1 (catenin alpha 1): S641
- DHX16 (DEAH-box helicase 16): S103; S106
- EEF1D (eukaryotic translation elongation factor 1 delta): S162
- EIF2S1 (eukaryotic translation initiation factor 2 subunit alpha): T279
- EIF3B (eukaryotic translation initiation factor 3 subunit B): S154; S164
- EIF3C (eukaryotic translation initiation factor 3 subunit C): S39
- EIF4EBP1 (eukaryotic translation initiation factor 4E binding protein 1): S112
- EIF5B (eukaryotic translation initiation factor 5B): S113
- G3BP1 (G3BP stress granule assembly factor 1): S149
- GATAD2B (GATA zinc finger domain containing 2B): S129
- GBF1 (golgi brefeldin A resistant guanine nucleotide exchange factor 1): S1298; S1318
- GPN1 (GPN-loop GTPase 1): S338
- HDGFL2 (HDGF like 2): S370
- HSP90B1 (heat shock protein 90 beta family member 1): S306; S42; T44
- HSPA4 (heat shock protein family A (Hsp70) member 4): S415
- HTATSF1 (HIV-1 Tat specific factor 1): S642
- HUWE1 (HECT, UBA and WWE domain containing E3 ubiquitin protein ligase 1): S1907
- KPNA3 (karyopherin subunit alpha 3): S60
- KPNA4 (karyopherin subunit alpha 4): S60
- KRI1 (KRI1 homolog): S171
- LARP1 (La ribonucleoprotein 1, translational regulator): S550; S554
- LEO1 (LEO1 component of Paf1/RNA polymerase II complex): S66
- MCM2 (minichromosome maintenance complex component 2): S139
- MCM3 (minichromosome maintenance complex component 3): S711
- MIA3 (MIA SH3 domain ER export factor 3): S288
- MYH9 (myosin heavy chain 9): S1943
- NAA15 (N-alpha-acetyltransferase 15, NatA auxiliary subunit): S855
- NAP1L1 (nucleosome assembly protein 1 like 1): S10
- NAP1L4 (nucleosome assembly protein 1 like 4): S121; S125; T117
- NAV1 (neuron navigator 1): S296
- NCAPG (non-SMC condensin I complex subunit G): S674
- NMD3 (NMD3 ribosome export adaptor): S468; T470
- NOP58 (NOP58 ribonucleoprotein): S502
- NUCKS1 (nuclear casein kinase and cyclin dependent kinase substrate 1): S132; S113
- OSTF1 (osteoclast stimulating factor 1): S213
- OTUB1 (OTU deubiquitinase, ubiquitin aldehyde binding 1): S16
- PA2G4 (proliferation-associated 2G4): S2
- PACSIN3 (protein kinase C and casein kinase substrate in neurons 3): S276
- PDAP1 (PDGFA associated protein 1): S60
- PDE3A (phosphodiesterase 3A): S408
- PGRMC1 (progesterone receptor membrane component 1): S181; S54; S57
- PGRMC2 (progesterone receptor membrane component 2): T211
- PPP1R2 (protein phosphatase 1 regulatory inhibitor subunit 2): S121
- PPP6R3 (protein phosphatase 6 regulatory subunit 3): S537
- PRKAR2A (protein kinase cAMP-dependent type II regulatory subunit alpha): S78; S80
- PSMA3 (proteasome 20S subunit alpha 3): S243
- PTGES3 (prostaglandin E synthase 3): S113
- PWP1 (PWP1 homolog, endonuclein): S50
- RIOK1 (RIO kinase 1): S22
- RPLP0 (ribosomal protein lateral stalk subunit P0): S242
- RPS18 (ribosomal protein S18): T60
- RSL1D1 (ribosomal L1 domain containing 1): S361
- SAE1 (SUMO1 activating enzyme subunit 1): S12
- SEPTIN2 (septin 2): S218
- SEPTIN7 (septin 7): T227
- SSB (small RNA binding exonuclease protection factor La): S366
- SSRP1 (structure specific recognition protein 1): S444
- ST13 (ST13 Hsp70 interacting protein): S75; S79
- SUB1 (SUB1 regulator of transcription): S17
- TCOF1 (treacle ribosome biogenesis factor 1): S277; S87; S88
- TMOD3 (tropomodulin 3): S25; T27
- TMPO (thymopoietin): S66; S67
- TNPO1 (transportin 1): S331
- TPMT (thiopurine S-methyltransferase): S14
- USP10 (ubiquitin specific peptidase 10): S624
- USP15 (ubiquitin specific peptidase 15): S961
- VPS35 (VPS35 retromer complex component): S759
- WDR55 (WD repeat domain 55): S14
- YWHAQ (tyrosine 3-monooxygenase/tryptophan 5-monooxygenase activation protein theta): S232
- ZMYM4 (zinc finger MYM-type containing 4): S122; T118
- ZRANB2 (zinc finger RANBP2-type containing 2): S120; S188

Kinase: CSNK2A1.CK2A1 (casein kinase 2 alpha 1)
